# Bacterial meningitis

Organism: Homo sapiens
Source: Enrichr library Rare Diseases GeneRIF ARCHS4 Predictions
Set type: genes associated with a disease
Resource: https://www.ncbi.nlm.nih.gov/gene/about-generif

Genes (200):
ACSL1, ADA2, ADAM8, ADGRE2, ADGRE5, ADORA2A, ALOX5, AMPD3, ANXA11, AOAH, AP5B1, APOBR, AQP9, ARAP1, ARHGAP27, ARHGAP30, ARHGEF2, ARRB2, BCL3, BCL6, C1QC, C3AR1, C5AR1, CASP5, CCR1,
CCR5, CCRL2, CD14, CD163, CD274, CD4, CD68, CEBPB, CHMP4B, CHST15, CREG1, CSF1R, CSF2RB, CTDSP1, CTSB, CTSH, CTSS, CTSZ, CXCL16, CYBA, CYBB, CYTH1, CYTH4, DHX58, EFHD2,
EHBP1L1, EHD1, ELF4, ELL, EMILIN2, FCER1G, FCGRT, FGR, FMNL1, FOSL2, FURIN, GAA, GBP2, GMIP, GNAI2, GPR84, GPSM3, GRINA, GRN, HCK, HCLS1, HELZ2, HK3, HLA-A, HLA-B,
HLA-E, ICAM1, IFI30, IFNGR2, IGF2R, IL10RA, IL13RA1, IL17RA, IL4R, IL6R, IRF1, ISY1-RAB43, ITGAM, ITGAX, KLF13, LAMP1, LAPTM5, LGALS9, LILRA6, LILRB1, LILRB2, LILRB3, LILRB4, LITAF, LRP10,
LRRC25, LYN, MAN2B1, MAP2K3, MAPKAPK2, MGAT1, MOB3C, MPEG1, MVP, MX2, MYD88, MYO1F, MYO9B, NADK, NCF1, NCF1B, NCF1C, NCF2, NFAM1, NFKB1, NFKB2, NINJ1, NOD2, NPL, NUCB1,
OGFR, OSCAR, PARP10, PARP12, PFKFB3, PIK3AP1, PIK3R5, PILRA, PLAUR, PLBD1, PLCB2, PLEKHO1, PLEKHO2, PPM1M, PPP1R18, PRKCD, PSAP, PTAFR, RAPGEF1, RELB, RHOG, RIN3, RNF19B, RPS6KA1, RXRA,
SBNO2, SECTM1, SH3BP1, SIGLEC1, SIGLEC9, SIRPA, SLC15A3, SLC43A2, SMAP2, SOCS3, SPHK1, SPI1, SQOR, SRC, STAT6, STK40, STX11, STXBP2, SUN2, TAP1, TBC1D2B, TBXAS1, TCIRG1, TEP1, TGFB1,
TGOLN2, THEMIS2, TICAM1, TLN1, TLR2, TLR4, TLR8, TMBIM1, TMEM127, TNFAIP2, TNFRSF14, TNFRSF1A, TNFRSF1B, TNIP1, TOM1, TPP1, TRAF1, TRIM25, TYMP, TYROBP, UNC93B1, VASP, VSIR, WAS, ZC3H12A
